Organism: Bos taurus
Source: Gene Ontology annotations
Aspect: cellular component
Evidence codes: IEA electronic annotation

Genes annotated directly (2):
- KIFAP3 (kinesin associated protein 3): located in, IEA
- USH2A (usherin): located in, IEA

GO term: periciliary membrane compartment
A plasma membrane region adjacent to the base of eukaryotic cilia and flagella that is enriched in endocytosis-associated proteins and vesicles and that appears to regulate ciliary membrane homeostasis.
Identifier: GO:1990075
Synonyms: PCMC
Parent terms: is a plasma membrane region
